Organism: Drosophila melanogaster
Source: Alliance of Genome Resources curated wild-type expression

Genes expressed here (3):
- Rfx (Rfx): (embryonic stage 14, RNA in situ) PMID:10767550; (embryonic stage 15, RNA in situ) PMID:10767550; 1 more
- twi (twist): (larval stage, in situ reporter) PMID:26053861
- puc (puckered): (embryonic stage 16, in situ reporter) PMID:12324941

Further genes annotated to more specific terms (163):
alpha-Man-Ia, alpha-Spec, Ama, amon, anox, Arr1, bero, betaTub60D, boly, brwl, CG12869, CG14186, CG14591, CG14968, CG15097, CG15118, CG15544, CG1572, CG18135, CG3625, CG9338, CG9391, CG9717, chp, Con,
ct, Culd, Delta, Desi, Dgk, Dll, dpp, ds, dysf, Eaat2, ey, eyg, Fas1, Fas2, Galphaq, Gbeta76C, Gdi, gl, Gr21a, Gr28a, Gr28b, Gr2a, Gr32a, Gr66a, Hs3st-A,
IFT46, ImpL2, inaC, inaD, Ipp, Ir100a, Ir11a, Ir25a, Ir56c, Ir60c, Ir76b, Ir7b, Ir7d, Ir7e, Ir7g, Ir94e, Ir94h, Itpr, janA, Kap3, Klp64D, knrl, Kr, l(2)gl, lilli,
lncRNA:sphinx, ninaA, ninaB, ninaE, nompC, nub, nudC, nw, Obp56h, oc, Octbeta1R, Optix, Or30a, Or42a, Or49a, Or63a, Or74a, Or85c, out, pdm2, peb, Phk-3, Pph13, ppk10, ppk11,
ppk13, ppk19, ppk6, pros, Rab1, Rab10, Rab11, Rab14, Rab18, Rab19, Rab2, Rab21, Rab23, Rab26, Rab27, Rab3, Rab30, Rab32, Rab35, Rab39, Rab4, Rab5, Rab6, Rab7, Rab8,
Rab9, RabX1, RabX4, RabX6, rdgA, rdgC, Ret, Rh3, Rh4, Rh5, Rh6, Rsph3, rtp, sano, santa-maria, Sap47, scrib, sd, Sdc, sens, sgl, Sgsh, shg, slow, sna,
Snoo, sNPF, so, spas, st, tgo, Tmx3, toe, trpl, twit, Xport-A, Xport-B, yellow-b

Structure: embryonic/larval head sense organ
Any sense organ (FBbt:00005155) that is part of some larval head (FBbt:00001730).
Identifier: FBbt:00007280
Synonyms: larval head sense organ
Parent terms: is a larval sense organ; part of larval head
Child terms with annotated genes: larval ocular segment sense organ (102); embryonic/larval labral segment sense organ (19); larval antennal segment sense organ (12); larval mandibular segment sense organ (1); larval maxillary segment sense organ (39); ventral pharyngeal sense organ (11); larval labial organ (4); embryonic/larval head sensillum (104); embryonic/larval intercalary segment sense organ (13)
